positive regulation of mini excitatory postsynaptic potential (GO:0061885)
Rattus norvegicus, miEAA, GO Annotations indirect mature

microRNAs (1):
rno-miR-30e-5p
